# Midline cleft of lower lip

Organism: Homo sapiens
Source: Enrichr library Rare Diseases AutoRIF Gene Lists
Set type: genes associated with a disease
Resource: https://amp.pharm.mssm.edu/geneshot/

Genes (17):
- ALDH1A2 (aldehyde dehydrogenase 1 family member A2)
- ALDH1A3 (aldehyde dehydrogenase 1 family member A3)
- BMP4 (bone morphogenetic protein 4)
- CYP26A1 (cytochrome P450 family 26 subfamily A member 1)
- EGF (epidermal growth factor)
- EGFR (epidermal growth factor receptor)
- FOXE1 (forkhead box E1)
- GLI1 (GLI family zinc finger 1)
- LHX8 (LIM homeobox 8)
- PI15 (peptidase inhibitor 15)
- POR (cytochrome p450 oxidoreductase)
- SRI (sorcin)
- TBX22 (T-box transcription factor 22)
- TGFA (transforming growth factor alpha)
- TGFB3 (transforming growth factor beta 3)
- TP63 (tumor protein p63)
- UBC (ubiquitin C)
